PDCD1
Homo sapiens, Harmonizome dataset MSigDB Cancer Gene Co-expression Modules

programmed cell death 1. This gene encodes a cell surface membrane protein of the immunoglobulin superfamily. This protein is expressed in pro-B-cells and is thought to play a role in their differentiation. In mice, expression of this gene is induced in the thymus when anti-CD3 antibodies are injected and large numbers of thymocytes undergo apoptosis. Mice deficient for this gene bred on a BALB/c background developed dilated cardiomyopathy and died from congestive heart failure. These studies suggest that this gene product may also be important in T cell function and contribute to the prevention of autoimmune diseases. [provided by RefSeq, Jul 2008] (NCBI Entrez Gene Database, 5133)

Link: http://www.broadinstitute.org/gsea/msigdb/cards/MORF_PDCD1
Set type: co-expressed gene
Association: gene-gene associations by co-expression of genes across collections of microarray samples
Measurement: gene expression by microarray or RNA-seq

Genes (73):
- STAC (SH3 and cysteine rich domain)
- ZSCAN26 (zinc finger and SCAN domain containing 26)
- KRT2 (keratin 2)
- PAX6 (paired box 6)
- COL8A1 (collagen type VIII alpha 1 chain)
- SGPL1 (sphingosine-1-phosphate lyase 1)
- SLC6A2 (solute carrier family 6 member 2)
- OR2B6 (olfactory receptor family 2 subfamily B member 6)
- CADM4 (cell adhesion molecule 4)
- LGI1 (leucine rich glioma inactivated 1)
- APOBEC1 (apolipoprotein B mRNA editing enzyme catalytic subunit 1)
- LECT2 (leukocyte cell derived chemotaxin 2)
- IFNA10 (interferon alpha 10)
- JRKL (JRK like)
- EDIL3 (EGF like and discoidin domains 3)
- SIX6 (SIX homeobox 6)
- TSSK2 (testis specific serine kinase 2)
- CCL16 (C-C motif chemokine ligand 16)
- NTNG2 (netrin G2)
- HTR1E (5-hydroxytryptamine receptor 1E)
- LORICRIN (loricrin cornified envelope precursor protein)
- SERPINA4 (serpin family A member 4)
- FAM153B (family with sequence similarity 153 member B)
- OCM (oncomodulin)
- NHEJ1 (non-homologous end joining factor 1)
- CALN1 (calneuron 1)
- PSG1 (pregnancy specific beta-1-glycoprotein 1)
- POLR1HASP (POLR1H antisense, pseudogene)
- SLC26A4 (solute carrier family 26 member 4)
- PGM3 (phosphoglucomutase 3)
- FZD5 (frizzled class receptor 5)
- FSHR (follicle stimulating hormone receptor)
- BRD4 (bromodomain containing 4)
- CD8A (CD8 subunit alpha)
- KRT34 (keratin 34)
- CAMK4 (calcium/calmodulin dependent protein kinase IV)
- SLC4A8 (solute carrier family 4 member 8)
- COL19A1 (collagen type XIX alpha 1 chain)
- TMEM26 (transmembrane protein 26)
- SPA17 (sperm autoantigenic protein 17)
- IL4 (interleukin 4)
- NPFF (neuropeptide FF-amide peptide precursor)
- ATP8B1 (ATPase phospholipid transporting 8B1)
- PCDHGB7 (protocadherin gamma subfamily B, 7)
- AOC4P (amine oxidase copper containing 4, pseudogene)
- RXRG (retinoid X receptor gamma)
- TBX19 (T-box transcription factor 19)
- ATXN3 (ataxin 3)
- GCA (grancalcin)
- PHOX2B (paired like homeobox 2B)
- PDCD1 (programmed cell death 1)
- FUT1 (fucosyltransferase 1 (H blood group))
- GPR171 (G protein-coupled receptor 171)
- OR10H3 (olfactory receptor family 10 subfamily H member 3)
- RAD51D (RAD51 paralog D)
- NR3C2 (nuclear receptor subfamily 3 group C member 2)
- EXOC4 (exocyst complex component 4)
- RREB1 (ras responsive element binding protein 1)
- MAGEA9 (MAGE family member A9)
- PVR (PVR cell adhesion molecule)
- S100A5 (S100 calcium binding protein A5)
- SUPT3H (SPT3 homolog, SAGA and STAGA complex component)
- PART1 (prostate androgen-regulated transcript 1)
- NEB (nebulin)
- F2RL3 (F2R like thrombin or trypsin receptor 3)
- ADAMTSL3 (ADAMTS like 3)
- ERCC4 (ERCC excision repair 4, endonuclease catalytic subunit)
- ITGBL1 (integrin subunit beta like 1)
- GUCY2F (guanylate cyclase 2F, retinal)
- ZBTB14 (zinc finger and BTB domain containing 14)
- ADAM20 (ADAM metallopeptidase domain 20)
- FBXL4 (F-box and leucine rich repeat protein 4)
- CDC73 (cell division cycle 73)
